GO term: sno(s)RNA metabolic process
Species: Rattus norvegicus
Database: Gene Ontology annotations
Description: The chemical reactions and pathways involving snoRNA, small nucleolar RNA, any of a class of small RNAs that are associated with the eukaryotic nucleus as components of small nucleolar ribonucleoproteins. They participate in the processing or modifications of many RNAs, mostly ribosomal RNAs (rRNAs) though snoRNAs are also known to target other classes of RNA, including spliceosomal RNAs, tRNAs, and mRNAs via a stretch of sequence that is complementary to a sequence in the targeted RNA.
Identifier: GO:0016074
Parent terms: is a RNA metabolic process
Child terms with annotated genes: sno(s)RNA catabolic process (4); box C/D sno(s)RNA metabolic process (3); box H/ACA sno(s)RNA metabolic process (3); sno(s)RNA processing (11)
Aspect: biological process
Evidence codes: ISO sequence orthology

Genes annotated directly (1):
- Fbl (fibrillarin rRNA 2'-O-methyltransferase): acts upstream of or within, ISO

Further genes annotated to more specific terms (14):
Exosc6, Exosc2, Nudt16, Fbll1, Exosc10, Nolc1, Larp7, Parn, Tent4b, Exosc4, Exosc3, Zcchc7, Nudt16l2, Dkc1
